chr19 5346791 5380447
Gallus gallus, miEAA, miRBase Cluster precursor

microRNAs (2):
gga-mir-22, gga-mir-12234
